Organism: Homo sapiens
Source: DSigDB
Evidence: ChEMBL activity

Targets (6):
- HSD17B10 (hydroxysteroid 17-beta dehydrogenase 10): Potency 12589.3 nM
- CYP1A2 (cytochrome P450 family 1 subfamily A member 2)
- CYP2D6 (cytochrome P450 family 2 subfamily D member 6 (gene/pseudogene))
- CYP2C19 (cytochrome P450 family 2 subfamily C member 19)
- CYP3A4 (cytochrome P450 family 3 subfamily A member 4)
- CYP2C9 (cytochrome P450 family 2 subfamily C member 9)

Compound: ciprofloxacin
